Organism: Homo sapiens
Source: Rat Genome Database disease ontology annotations
Evidence codes: IAGP association of genotype and phenotype; ISO sequence orthology

Genes annotated directly (2):
- CAMK2A (calcium/calmodulin dependent protein kinase II alpha): IAGP from ClinVar PMID:25741868
- RHOA (ras homolog family member A): ISO PMID:17109064

Disease: fetal alcohol syndrome
A fetal alcohol spectrum disorder that results in severe mental and physical defects which can develop in a child when the mother drinks alcohol during pregnancy. The presenting features include craniofacial dysmorphology (microcephaly, smooth philtrum, thin upper lip, small eye openings), pre- and postnatal growth deficiency, and central nervous system dysfunction.
Identifier: DOID:0050665
Parent terms: is a fetal alcohol spectrum disorder; is a syndrome
